GO term: mitochondrial tyrosyl-tRNA aminoacylation
Species: Rattus norvegicus
Database: Gene Ontology annotations
Description: The process of coupling tyrosine to tyrosyl-tRNA in a mitochondrion, catalyzed by tyrosyl-tRNA synthetase. In tRNA aminoacylation, the amino acid is first activated by linkage to AMP and then transferred to either the 2'- or the 3'-hydroxyl group of the 3'-adenosine residue of the tRNA.
Identifier: GO:0070184
Parent terms: is a tyrosyl-tRNA aminoacylation; is a tRNA aminoacylation for mitochondrial protein translation
Aspect: biological process
Evidence codes: IBA biological aspect of ancestor; ISO sequence orthology

Genes annotated directly (1):
- Yars2 (tyrosyl-tRNA synthetase 2): involved in, IBA; ISO
